Gene set: Hyperthyroidism
Species: Homo sapiens
Database: Harmonizome dataset CTD Gene-Disease Associations
Description: A thyroid gland disease that involves an over production of thyroid hormone. (Human Disease Ontology, DOID_7998)
Link: http://ctdbase.org/detail.go?type=disease&acc=MESH:D006980
Set type: disease
Association: gene-disease associations by manual literature curation
Measurement: association by literature curation

Genes (184):
GSR, TSHR, GPX1, SOD2, SOD1, AQP1, CARTPT, PON1, CAT, TSHB, TNF, CASP3, BAX, ODC1, NR3C1, JUN, DIO1, IL1B, IL10, PCNA, SLC5A5, IL2, CYP3A4, MMP2, IL4,
BCL2, CASP7, BCL3, VEGFA, APP, ABCB1, IL6, EGR1, FOS, ALB, NCOA2, MYH7, S100A6, THRA, CCND1, BIRC5, AQP3, MAPK3, THRB, ABCC3, NOS2, ABCC2, SFTPB, NR1I2, IFNG,
AP2M1, DUSP1, POLD3, CASP9, MYH6, CFLAR, PCSK2, CCL2, CXCL8, CASP8, STAT5A, CYP3A5, MPO, FOXD1, CYP2B6, NR1I3, NCOR1, TGFB1, PTGS2, F3, ATF3, HGF, UGT1A1, ID2, GPT,
ZNF676, IGFBP4, UCP2, NR1D1, CCL5, PRKCD, NR3C2, RET, HMOX1, NKX2-2, MAPK1, KLF9, IGFBP2, SIRT1, MYC, CRYBA1, SRC, POU2F1, NGF, CRIP1, CYP1A1, AKT1, TG, MBP, CDKN1A,
NR4A2, GNAS, STAT1, GJA1, LOX, CEBPB, PRPF3, UBE2Z, SERPINE1, KCNH2, MMP9, COL2A1, AMY1A, CSNK1A1, PPDPF, TERF1, PCSK9, TNFSF10, HSPB1, ADRB1, IGF1, HTRA1, ING2, CA3, TACC3,
HPRT1, CCNA2, PRL, RELN, BMP6, THY1, TMEFF1, SPDEF, MRPL9, EGFR, YWHAE, ECI1, FBXO17, NEDD8, CYP2C9, CCND2, ENO1, CREB1, REST, PCSK1, SELENOK, CPT1A, HDC, SOX4, TF,
ELK1, GPAM, EPC1, CORO1C, CXCL1, KCND3, GHRH, COL1A2, C1S, CYP8B1, ALDOC, CD86, GFAP, PTK2B, GSTA4, GSTP1, GADD45A, CEBPA, CAMK2A, ECH1, SSX2IP, ADRB2, IGFBP3, LDHAL6B, GAP43,
LDLR, PIK3CA, HSPA5, TGOLN2, STAG2, GSTT1, RAI14, ACOT4, CYP26A1
